# L-tyrosine transmembrane transporter activity

Organism: Mus musculus
Source: Gene Ontology annotations
Aspect: molecular function
Evidence codes: IDA direct assay; IEA electronic annotation; ISO sequence orthology

Enables the transfer of L-tyrosine from one side of a membrane to the other. L-tyrosine is 2-amino-3-(4-hydroxyphenyl)propanoic acid.

Genes annotated directly (1):
- Slc16a10 (solute carrier family 16 (monocarboxylic acid transporters), member 10): enables, IDA PMID:16245314; ISO; IEA

Shown not to apply (2):
- Slc36a2 (solute carrier family 36 (proton/amino acid symporter), member 2): enables, IDA PMID:11959859
- Slc36a1 (solute carrier family 36 (proton/amino acid symporter), member 1): enables, IDA PMID:11959859

Identifier: GO:0005302
Synonyms: L-tyrosine permease activity
Parent terms: is a aromatic amino acid transmembrane transporter activity; is a L-amino acid transmembrane transporter activity
